GO term: gastrin receptor activity
Species: Homo sapiens
Database: Gene Ontology annotations
Description: Combining with gastrin and transmitting the signal across the membrane by activating an associated G-protein to initiate a change in cell activity.
Identifier: GO:0015054
Parent terms: is a G protein-coupled peptide receptor activity
Aspect: molecular function
Evidence codes: IBA biological aspect of ancestor; IDA direct assay; IEA electronic annotation

Genes annotated directly (1):
- CCKBR (cholecystokinin B receptor): enables, IDA PMID:10913157; IDA PMID:7681836; IEA; IBA
